# Pcgf3 (polycomb group ring finger 3)

Organism: Mus musculus
Source: TransmiR v3, ChIP-seq

Level 1: binding at a predicted promoter (3):
- mmu-mir-6236
- mmu-mir-7058
- mmu-mir-8115
